Organism: Homo sapiens
Source: Probes & Drugs

Targets (4):
- FTL (ferritin light chain): biochemical pActivity 5.1
- MAPT (microtubule associated protein tau): biochemical pActivity 4.4
- POLB (DNA polymerase beta): biochemical pActivity 4.1
- TP53 (tumor protein p53): biochemical pActivity 4.8

Compound: PD233370
